Breast_Staaf10_15genes
Homo sapiens, GeneSigDB

SuppTable 4. Genes implicated in breast cancer or immune response and present in the HDPP gene signature.

Tissue: Breast
Study organism: Human
Platform: Custom Oligo Array
Source paper: PMID 20231686, TableS41

Genes (15):
- CD3D (CD3 delta subunit of T-cell receptor complex)
- GPC3 (glypican 3)
- TGFBR3 (transforming growth factor beta receptor 3)
- SOCS1 (suppressor of cytokine signaling 1)
- CD247 (CD247 molecule)
- CD55 (CD55 molecule (Cromer blood group))
- CXCR4 (C-X-C motif chemokine receptor 4)
- SPP1 (secreted phosphoprotein 1)
- CX3CR1 (C-X3-C motif chemokine receptor 1)
- CD69 (CD69 molecule)
- SPRY2 (sprouty RTK signaling antagonist 2)
- GRB7 (growth factor receptor bound protein 7)
- STAT5A (signal transducer and activator of transcription 5A)
- RUNX3 (RUNX family transcription factor 3)
- PLAU (plasminogen activator, urokinase)
